Gene list: MGAT3-AS1
Species: Homo sapiens
Database: Enrichr library lncHUB lncRNA Co-Expression
Set type: genes whose expression correlates most with the named gene across public RNA-seq samples
Resource: https://amp.pharm.mssm.edu/lnchub/

Genes (100):
ADAP1, ANKRD40CL, APOBEC1, ARHGAP26, ATP10B, B3GNT3, BAIAP2L2, BCL2L14, BCL2L15, BNIP5, BTNL3, BTNL8, C11orf42, CA13, CALML4, CAPN15, CAPN5, CARMIL1, CASP10, CDC42EP5, CDH17, CEACAM18, CHST5, CLDN18, COX19,
CYP2S1, DNM2, DUSP18, EFNA2, EPS8L3, FA2H, FBXL14, FUT2, FUT4, GATA6, GCNT3, GMDS, GNL3L, GPR35, GUCY2C, HCFC1, HNF4G, INAVA, ITPR3, KCNE3, KLF3, LGALS4, LLGL2, LRRC66, MCU,
MGAM2, MGAT3, MISP, MST1R, MUC13, MUC17, MUC3A, MYH14, MYO1A, MYO7B, NOL4L, NRARP, OMP, PARP4, PCDH1, PDX1, PIK3C2B, PIP5K1B, PIWIL4, PKP2, PLAGL2, PLCB3, PLEKHG6, PLS1, POF1B,
PRXL2B, PTPRH, RAB19, RFLNA, SACK1E, SEL1L3, SLC6A20, SMAGP, SPACA4, TCF20, TCF7L2, TJP3, TMEM150B, TMEM238L, TMEM253, TMEM45B, TNFRSF11A, TOR4A, TRIM15, TSPAN8, VIL1, VILL, XK, ZBTB7A, ZFPM1
